decreased nuclease activity during nitrogen starvation
Schizosaccharomyces pombe, PomBase single-locus phenotype annotations

A molecular function phenotype in which the observed rate of a nuclease activity is decreased when the cell is subject to nitrogen starvation.

Identifier: FYPO:0005891
Synonyms: decreased nuclease activity during nitrogen depletion; decreased nuclease activity during nitrogen deprivation; reduced nuclease activity during nitrogen starvation
Parent terms: is a decreased nuclease activity

Genes whose perturbation gives this phenotype (1):
- pnu1 (endodeoxyribonuclease Pnu1): pnu1delta (deletion, Other) PMID:11872168
